Organism: Candida parapsilosis CDC317
Source: Gene Ontology annotations
Aspect: cellular component
Evidence codes: IEA electronic annotation

Genes annotated directly (1):
- ROM2 (Rho family guanine nucleotide exchange factor): located in, IEA

GO term: inner layer of spore wall
Either of the two innermost layers of the spore wall, as described in Saccharomyces.
Identifier: GO:0005632
Parent terms: is a cellular anatomical structure; part of ascospore wall
